IP6K3 (Homo sapiens): relations recorded in MSigDB transcription factor motif sets

IP6K3 has its expression controlled by AR; IL10; MEIS1; REPIN1; TCF3; TFAP4; TGIF1.